Organism: Xenopus tropicalis
Source: Alliance of Genome Resources disease annotations
Evidence codes: IEA electronic annotation

Associated genes (1):
- figla (folliculogenesis specific bHLH transcription factor): implicated via orthology, IEA based on FIGLA (Hsa)

Disease: primary ovarian insufficiency 6
A primary ovarian insufficiency that has material basis in heterozygous or homozygous mutation in the FIGLA gene on chromosome 2p13.
Identifier: DOID:0080863
Synonyms: FIGLA-RELATED CONDITION; POF6; premature ovarian failure 6
Parent terms: is a autosomal dominant disease; is a primary ovarian insufficiency
